PCDHA1 (Homo sapiens): relations recorded in MSigDB transcription factor motif sets

PCDHA1 has its expression controlled by LMO2; MAFG; RUNX1; RUNX2; TCF3.